GO term: Golgi to lysosome transport
Species: Canis lupus familiaris
Database: Gene Ontology annotations
Description: The directed movement of substances from the Golgi to lysosomes.
Identifier: GO:0090160
Parent terms: is a Golgi to vacuole transport; is a lysosomal transport; is a cytosolic transport
Aspect: biological process
Evidence codes: IBA biological aspect of ancestor; IEA electronic annotation; ISS sequence or structural similarity

Genes annotated directly (4):
- ANKFY1 (ankyrin repeat and FYVE domain containing 1): involved in, IBA; IEA
- AP4M1 (adaptor related protein complex 4 subunit mu 1): involved in, IBA; IEA; ISS
- CCDC91 (coiled-coil domain containing 91): involved in, IBA; IEA
- CLN3 (CLN3 lysosomal/endosomal transmembrane protein, battenin): involved in, IBA; IEA; ISS

Genes annotated directly: involved in, IEA (4):
- EHD3 (EH domain containing 3)
- GAK (cyclin G associated kinase)
- LAMP1 (lysosomal associated membrane protein 1)
- SORT1 (sortilin 1)
